GO term: negative regulation of cell-cell adhesion mediated by cadherin
Species: Canis lupus familiaris
Database: Gene Ontology annotations
Description: Any process that stops, prevents, or reduces the frequency, rate or extent of cell-cell adhesion mediated by cadherin.
Identifier: GO:2000048
Parent terms: is a negative regulation of cell-cell adhesion; is a regulation of cell-cell adhesion mediated by cadherin
Regulates: negatively regulates cell-cell adhesion mediated by cadherin
Aspect: biological process
Evidence codes: IEA electronic annotation; ISS sequence or structural similarity

Genes annotated directly (1):
- TGFB1 (transforming growth factor beta 1): involved in, IEA; ISS

Genes annotated directly: involved in, IEA (4):
- MAD2L2 (mitotic arrest deficient 2 like 2)
- NEXMIF (neurite extension and migration factor)
- NOTCH1 (notch receptor 1)
- RGCC (regulator of cell cycle)
